diabetic neuropathy
Homo sapiens, Harmonizome dataset DISEASES Text-mining Gene-Disease Association Evidence Scores

Set type: disease
Association: gene-disease associations from automated text-mining of biomedical literature
Measurement: association by text-mining

Genes (239):
AKR1B1, NGF, INS, NTF3, DNAH8, TAC1, MARCHF7, CST7, PARP1, TRPV1, CALCA, CACNA1H, PPY, SORD, TRPA1, PNPLA7, ATP1A4, STAP2, NPS, IGF1, HBA1, RPS6KA4, HBA2, ALB, SCN8A,
SCN3A, CNTF, NTF4, SOD2, GLO1, PNPLA1, TKT, INSR, CASP3, GBP4, BOK, TNNC2, GAN, GAD2, GAP43, BDKRB1, SYNE2, ATP1A1, PMP22, NGFR, BDNF, GDNF, CAT, ATP11A, MAP3K6,
ACE, GCG, LEP, MPZ, GBP5, CAMK2G, HCN3, TRPV3, ZFR, LEPR, ANGPT1, SCN11A, DNM1L, GRM1, GALR1, AGER, GALR2, ZNF521, PPARG, SCN10A, CNR1, MLNR, ATF3, CLDN5, NEFM,
PIP5KL1, KCNB2, BAX, ANK1, PIP5K1C, PTPN5, OPRM1, MIOX, DBH, ISYNA1, NPY, PIP5K1A, PNOC, TRPC4AP, AKT1, TXNIP, PDPN, SKAP2, FKBP4, PDCD2, SIRT1, NUDT9, CCT2, RNASE2, SEMA3A,
KCNC4, MYL1, PTGS2, AIF1, ETFB, VEGFA, ARL2, MYL11, CARD16, TNS2, GAL, ELAVL3, HMOX1, SP9, AAAS, PSMD9, APOE, UNC13A, NOS3, GPX1, NOL3, KCNJ5, KCNQ2, SLC6A6, LIAS,
GABBR1, DECR1, P2RY1, TNFRSF11B, ACHE, DENR, TNF, PIP5K1B, MAP6D1, TRPM8, NRN1, FADS2, CNTNAP1, SLC18A3, FCF1, PDE5A, PEPD, IRS1, HCN1, SYNM, GRM2, CLMP, ANO7L1, DIAPH1, FKBP1A,
OLR1, ART3, HAGH, PTOV1, EPHX2, SOD3, CYP2D7, DBT, JUN, IRS2, VWF, TTR, CYP2D6, KNG1, ADRA2B, PRSS21, OLIG1, SST, TMEM245, AKR1A1, CYP1A2, CLEC11A, MAPK8, MN1, TFAM,
SP6, ADORA2A, GCM2, FOLH1, SEPTIN3, SPAG7, KCNJ3, CRP, NEFH, EPOR, LAD1, FOS, GPX5, HCN4, GPX4, PTN, PDYN, HCN2, MGLL, APOB, GHRL, ACO2, NOS2, SNORA29, EDN1,
MLN, PALLD, ZDHHC23, BPGM, PGAM2, RIPK4, MAGEC1, PGAM1, RPS6KA1, NAGA, WDR20, CCL27, CASK, PTPRN, TRAF3, FBXO17, OGDH, HMOX2, CCL7, CPN1, GNB3, SLC18A2, CYP7A1, SPTA1, YWHAQ,
ARHGEF1, TWNK, WDFY2, SLC35A2, CBL, POLG, MIR146A, TYRO3, AKR7A3, SREBF1, TH, ETV3, VCL, TRO
